Set: HAT dimerisation domain, C-terminal
Species: Homo sapiens
Database: Harmonizome dataset InterPro Predicted Protein Domain Annotations
Link: https://www.ebi.ac.uk/interpro/entry/IPR008906
Set type: protein domain
Association: protein-protein domain associations by sequence similarity to domain signatures
Measurement: association by computational motif search

Genes (8):
- ZMYM1 (zinc finger MYM-type containing 1)
- ZBED4 (zinc finger BED-type containing 4)
- ZNF862 (zinc finger protein 862)
- ZBED1 (zinc finger BED-type containing 1)
- THAP12 (THAP domain containing 12)
- SPEF2 (sperm flagellar and cilia associated 2)
- ZBED6 (zinc finger BED-type containing 6)
- SCAND3 (SCAN domain containing 3)
